L-alanine transmembrane transporter activity (GO:0015180)
Homo sapiens, miEAA, GO Annotations indirect mature

microRNAs (152):
hsa-miR-1260b hsa-miR-487b-5p hsa-miR-1827 hsa-miR-4800-5p hsa-miR-377-5p hsa-miR-6884-5p hsa-miR-3944-5p hsa-miR-381-3p hsa-miR-448 hsa-miR-215-5p hsa-miR-124-3p hsa-miR-22-3p hsa-miR-501-5p hsa-miR-216a-3p hsa-miR-6729-5p hsa-miR-550b-2-5p hsa-miR-16-5p hsa-miR-203b-3p hsa-miR-4282 hsa-miR-4802-3p hsa-miR-6771-5p hsa-miR-6086 hsa-miR-412-3p hsa-miR-4731-3p hsa-miR-4999-3p
hsa-miR-484 hsa-miR-6851-5p hsa-miR-27b-3p hsa-miR-485-5p hsa-miR-140-3p hsa-miR-513a-5p hsa-miR-4733-5p hsa-miR-3929 hsa-miR-3670 hsa-miR-4684-5p hsa-miR-30e-5p hsa-miR-665 hsa-miR-329-3p hsa-miR-4311 hsa-miR-563 hsa-miR-6507-5p hsa-miR-26a-5p hsa-miR-487a-5p hsa-miR-30a-5p hsa-miR-7158-3p hsa-miR-92a-3p hsa-miR-5186 hsa-miR-571 hsa-miR-381-5p hsa-miR-4719
hsa-miR-4478 hsa-miR-4786-5p hsa-miR-10a-5p hsa-miR-6808-5p hsa-miR-30d-5p hsa-miR-15a-3p hsa-miR-4428 hsa-miR-3613-3p hsa-miR-150-3p hsa-miR-3671 hsa-miR-18a-5p hsa-miR-8485 hsa-miR-3941 hsa-miR-5704 hsa-miR-29b-2-5p hsa-miR-4530 hsa-miR-3619-3p hsa-miR-4801 hsa-miR-2115-3p hsa-miR-128-3p hsa-miR-455-3p hsa-miR-219a-1-3p hsa-miR-1227-3p hsa-miR-6872-3p hsa-miR-4789-5p
hsa-miR-4768-3p hsa-miR-6771-3p hsa-miR-3171 hsa-miR-193b-3p hsa-miR-6827-3p hsa-miR-606 hsa-miR-1245b-3p hsa-miR-3689d hsa-miR-4537 hsa-miR-4649-5p hsa-let-7b-5p hsa-miR-940 hsa-miR-340-3p hsa-miR-615-3p hsa-miR-6516-5p hsa-miR-3681-3p hsa-miR-6767-3p hsa-miR-1228-5p hsa-miR-922 hsa-miR-31-5p hsa-miR-21-5p hsa-miR-92b-3p hsa-miR-380-5p hsa-miR-4776-5p hsa-miR-548c-3p
hsa-miR-4644 hsa-miR-4649-3p hsa-miR-6499-3p hsa-miR-3138 hsa-miR-3147 hsa-miR-8068 hsa-miR-6134 hsa-miR-185-5p hsa-miR-143-5p hsa-miR-362-3p hsa-miR-4722-5p hsa-miR-4452 hsa-miR-5683 hsa-miR-7847-3p hsa-miR-4259 hsa-miR-4495 hsa-miR-7160-5p hsa-miR-4306 hsa-miR-1226-3p hsa-miR-3976 hsa-miR-4643 hsa-miR-1284 hsa-miR-6880-5p hsa-miR-28-3p hsa-miR-4717-5p
hsa-miR-27a-3p hsa-miR-30b-5p hsa-miR-6840-3p hsa-miR-1-3p hsa-miR-335-5p hsa-miR-1295b-3p hsa-miR-4709-5p hsa-miR-6746-5p hsa-miR-421 hsa-miR-7114-5p hsa-miR-603 hsa-miR-6844 hsa-miR-548p hsa-miR-26b-5p hsa-miR-942-3p hsa-miR-767-5p hsa-miR-587 hsa-miR-500a-5p hsa-miR-6825-5p hsa-miR-30c-5p hsa-miR-7974 hsa-miR-634 hsa-miR-300 hsa-miR-192-5p hsa-miR-4756-3p
hsa-miR-6893-5p hsa-miR-183-3p
